4-cycloheptyliden(4-hydroxyphenyl)methylphenol
Homo sapiens, DSigDB

Evidence: Therapeutic Target Database

Inhibitor (7):
PRKCA, PRKCB, PRKCD, PRKCE, PRKCG, PRKCQ, PRKCZ
